Organism: Mus musculus
Source: MSigDB 2026.2.Mm, tumour phenotype ontology

Members (26):
Flt3, Trp63, Ing2, Prdx1, Trp53, Slc29a3, E2f1, Abraxas1, Met, Suz12, Fbxo4, Stk4, Pole, Fasl, Becn1, Rcbtb2, Cdkn2a, Cdkn1a, Pinx1, Cop1, Hat1, Crebbp, Dclre1a, Lpo, Nsmce2,
Stag1

Set: MPT_INCREASED_HISTIOCYTIC_SARCOMA_INCIDENCE
greater than the expected number of malignant tumors derived from histiocytes in a given population in a given time period
Exact source: MP:0009321
